# AGGAUCC

Organism: Homo sapiens
Source: miEAA, miRBase Seed family mature

microRNAs (1):
- hsa-miR-4661-3p
